# rhabdomere development (GO:0042052)

Organism: Drosophila melanogaster
Source: FlyEnrichr library GO Biological Process GeneRIF Predicted zscore
Set type: genes predicted for the term from their co-expression with genes already linked to it

Genes (81):
Actbeta, alpha-Spec, Ank2, AP-2alpha, Apc, app, Asx, bchs, beta-Spec, boss, Bruce, Ca-alpha1D, Cadps, CarT, chp, Cow, Culd, Dab, Dhc64C, DIP2, DopEcR, eys, Fbxl4, futsch, Galphaq,
gl, Hcs, hiw, htt, inaD, Ipk1, Itpr, Kdm2, Khc-73, kug, lqf, Lrrk, Mhcl, Mob2, mon2, ninaB, ninaE, norpA, par-1, per, Pi4KIIIalpha, Piezo, Pkn, Pph13, psq,
pyd, qvr, Rbcn-3A, rdgB, rtp, rut, scrib, sdt, Sik2, siz, sli, Slik, so, Sos, spen, spg, stops, stum, syd, Syn, Synj, t, tay, ths, Tnks,
trio, trp, trpl, unc-13, wit, wnd
